# snRNA 3'-end processing

Organism: Sus scrofa
Source: Gene Ontology annotations
Aspect: biological process
Evidence codes: IBA biological aspect of ancestor; IEA electronic annotation

Any process involved in forming the mature 3' end of an snRNA molecule.

Genes annotated directly (5):
- INTS11 (integrator complex subunit 11): involved in, IEA
- INTS8 (integrator complex subunit 8): involved in, IEA; IBA
- INTS9 (integrator complex subunit 9): involved in, IBA; IEA
- TOE1 (target of EGR1, exonuclease): involved in, IBA; IEA
- USB1 (U6 snRNA biogenesis phosphodiesterase 1): involved in, IEA

Genes annotated directly: involved in, IBA (10):
- BAZ2B (bromodomain adjacent to zinc finger domain 2B)
- INTS1 (integrator complex subunit 1)
- INTS12 (integrator complex subunit 12)
- INTS14 (integrator complex subunit 14)
- INTS2 (integrator complex subunit 2)
- INTS4 (integrator complex subunit 4)
- INTS5 (integrator complex subunit 5)
- INTS6 (integrator complex subunit 6)
- INTS6L (integrator complex subunit 6 like)
- INTS7 (integrator complex subunit 7)

Further genes annotated to more specific terms (8):
EXOSC2 EXOSC3 EXOSC4 EXOSC6 EXOSC7 EXOSC8 EXOSC9 TUT1

Identifier: GO:0034472
Synonyms: snRNA 3' end processing
Parent terms: is a snRNA processing; is a RNA 3'-end processing
Child terms with annotated genes: U1 snRNA 3'-end processing (3); U2 snRNA 3'-end processing (1); U4 snRNA 3'-end processing (7); U5 snRNA 3'-end processing (3); U6 snRNA 3'-end processing (2)
